# decreased spatial extent of CENP-A containing chromatin assembly

Organism: Schizosaccharomyces pombe
Source: PomBase single-locus phenotype annotations

A cellular process phenotype observed in the vegetative growth phase of the life cycle in which chromatin containing the histone H3 variant CenH3 (also called CENP-A; Cnp1 in S. pombe) are assembled over a smaller portion of the centromeric region of the chromosome than normal. CENP-A-containing nucleosomes are normally assembled into chromatin at the centromeres, encompassing the central core and centromeric inner repeat regions.

Genes whose perturbation gives this phenotype (4):
- hrp1 (CENP-A chaperone, CHD family Hrp1): hrp1delta (deletion, Chromatin immunoprecipitation experiment) PMID:28904333
- mis6 (centromere connector protein mis6): mis6-302 (amino_acid_mutation, Not assayed or wild type, Chromatin immunoprecipitation experiment) PMID:18493607
- pol1 (DNA-directed DNA polymerase alpha catalytic subunit POL1): swi7-H4 (unknown, Not assayed or wild type, Chromatin immunoprecipitation experiment) PMID:18493607
- mcl1 (DNA polymerase alpha accessory factor Mcl1): mcl1-101 (amino_acid_mutation, Not assayed or wild type, Chromatin immunoprecipitation experiment) PMID:18493607

Identifier: FYPO:0004322
Synonyms: decreased spatial extent of CENP-A containing nucleosome assembly at centromere; decreased spatial extent of CENP-A containing nucleosome assembly during vegetative growth; decreased spatial extent of centromere-specific histone exchange; decreased spatial extent of centromere-specific nucleosome assembly; decreased spatial extent of centromeric DNA replication-independent nucleosome assembly; decreased spatial extent of DNA replication-independent nucleosome assembly at centromere
Parent terms: is a abnormal CENP-A containing chromatin assembly
